Organism: Homo sapiens
Source: Gene Ontology annotations
Aspect: biological process
Evidence codes: IEA electronic annotation

Genes annotated directly (1):
- EEF2K (eukaryotic elongation factor 2 kinase): involved in, IEA

GO term: cellular response to anoxia
Any process that results in a change in state or activity of a cell (in terms of movement, secretion, enzyme production, gene expression, etc.) as a result of a stimulus indicating a decline in oxygen levels to trace amounts, <0.1%.
Identifier: GO:0071454
Synonyms: cellular response to anaerobic conditions; cellular response to anoxic stress
Parent terms: is a cellular response to stress; is a response to anoxia; is a cellular response to decreased oxygen levels
